GATA2
Homo sapiens, miEAA, NPInter mature

microRNAs (14):
hsa-miR-155-3p, hsa-miR-32-3p, hsa-miR-25-3p, hsa-miR-4325, hsa-miR-33b-3p, hsa-miR-96-3p, hsa-miR-92b-3p, hsa-miR-363-3p, hsa-miR-1197, hsa-miR-485-3p, hsa-miR-92a-1-5p, hsa-miR-3176, hsa-miR-33a-3p, hsa-miR-367-3p
